ZNF226 (zinc finger protein 226)
Homo sapiens, ChEA3 tissue library, lymphatic

Content: genes co-expressed with the factor in samples of this tissue

Co-expressed genes (300):
TUT4, ORC4, CYSLTR1, ANKRD44, METTL21A, SLC2A11, ZNF791, ZNF814, BLOC1S6, ZFP14, ZNF234, ZNF594, TBC1D8B, KDM4C, C15orf40, ATF7IP, MORC4, ZNF439, ZNF136, ITSN2, CNTRL, CTC-281F24.3, RESF1, PARP15, AFF3,
ATP2B1, TRIM38, ARL17B, SP100, ZNF26, FAM221A, DEPDC5, NRDE2, NCOA3, KCNH8, ITPR1, ZNF780B, STX7, TMEM45A, ESCO1, HLA-DQA1, TMEM182, ZNF506, ZNF7, CCDC141, ZNF493, MYCBP2, FNDC9, ZNF587P1, PNISR,
AC109486.1, PTPN2P1, C2CD3, BCAS4, MPV17L, STAG3L2, ZSCAN29, ARID1B, ZFC3H1, ZNF852, RP11-307A17.2, BTBD6P1, COA1, AMPD3, ZNF66, DMTF1, TTC34, NRIP2, RP11-12J10.3, ANKRD12, TMEM154, ELMOD3, INPP5D, RHD, TMEM78,
TNRC6B, ZNF793, HEMK1, TCEANC2, SMG1, CATSPER2, ZFP42, ZNF737, PPP5D1P, TSSC2, ZNF227, TLR6, ATP9B, SLC22A20P, MARCHF1, LPAR5, DDX50P1, ZNF236, CENPC, RUNDC1, OGA, WDFY4, N4BP2L2, ZNF549, ADAM28,
ZNF418, MIPOL1, SP140L, ARID1A, ZNF233, LRRC37A4P, SECISBP2, SLC60A2, CTD-2521M24.4, SPATA31G1, SPDYE16, PPIAL4G, MARF1, DOCK8, ZNF585A, FMNL3, PCF11, LRRC18, CHD2, MS4A1, TRMT2B, GVINP1, ZSCAN30, BTLA, ZDHHC4P1,
ODCP, TTC14, CTB-133G6.1, RIPOR2, ZNF253, CARF, BOD1L1, ZNF431, ZNF568, ADAMTSL3, RBM26, C4orf36, GUSBP3, SETX, ASTN2, MICAL3, IFNLR1, SLC35E3, ZNF660, ALG11, CIITA, RIC3, UGT8, ZNF283, TFAP4,
ZNF396, C12orf76, DENND4A, TRIM22, ZNF225, SPG11, FCHSD2, SHISA9, GPR52, MYO18A, CTD-2179L22.1, ZNF224, WDPCP, RBM41, MORN1, STRBP, TRMT10B, YES1P1, ACBD7, MGAT4C, LYRM7, ZNF257, NPIPB9, LPIN1, DBNL,
TLR7, ZNF527, PDE6A, BANK1, RPAP2, TRANK1, TAS2R4, ASH1L, RAD51B, WDR17, XKR9, KPNA5, ZFP82, CEP295, RP11-2I17.1, GPALPP1, SCAF11, PPM1K, AP002381.2, PRAG1, RFX3, PLEKHG7, SP110, PGM5P2, HNRNPA1P54,
SCO1, PSD4, YWHAQP5, ZRSR2P1, NEMF, RP11-44D5.1, OGG1, ZNF33A, HTN3, ICA1L, ZBTB25, CD180, ZNF789, DDX6, GABPB2, ZNF141, TRAF5, MTND1P10, TMEM131, TRIM72, POLR2J3, ETFBKMT, NOS1, UPF2, RHBDF2,
FP325331.1, SNAPC3, TYW5, LNPEP, NPAP1P6, HVCN1, AL354828.2, ATM, HECTD4, ZNF708, NFX1, RBM39, ZKSCAN3, DNHD1, SLC28A2, HERC4, ZNF836, MAST3, FAM228B, KCNMB3, ZNF441, TMEM131L, MS4A10, DMXL1, POU5F2,
RPL9P33, XAF1, POLR2J2, CD37, SLC16A7, ZNF621, TBC1D22A, GON4L, ZNF766, MSANTD1, RP11-192H23.4, FGD2, USP34, KMT2D, AMER3, TCEANC, NIPBL, FRRS1L, AC016712.1, SPDYE10, ZNF587, ZNF382, PPP1R3E, UBAP1L, ASB14,
JMJD1C, PRCD, SETDB2, OLA1P3, ZCCHC8, LINGO3, RNPC3, OR52P1, RP11-74M13.4, GS1-124K5.2, VPS13B, SRRM2, ZC3H12D, NPAP1P4, ZNF268, TTN, TPMTP2, KRTAP9-6, WDR33, FCRL1, ZNF107, PDE7A, ZNF606, STKLD1, ZNF559
